Organism: Homo sapiens
Source: Alliance of Genome Resources disease annotations
Evidence codes: IAGP association of genotype and phenotype

Associated genes (1):
- CRYBA2 (crystallin beta A2): implicated, IAGP

Disease: cataract 42
A cataract that has material basis in heterozygous mutation in the CRYBA2 gene on chromosome 2q35.
Identifier: DOID:0110237
Synonyms: CRYBA2-RELATED CONDITION
Parent terms: is a autosomal dominant disease; is a cataract
